toxin biosynthetic process
Rattus norvegicus, Gene Ontology annotations

The chemical reactions and pathways resulting in the formation of toxin, a poisonous compound (typically a protein) that is produced by cells or organisms and that can cause disease when introduced into the body or tissues of an organism.

Identifier: GO:0009403
Synonyms: toxin anabolism; toxin biosynthesis; toxin formation; toxin synthesis
Parent terms: is a toxin metabolic process; is a secondary metabolite biosynthetic process
Aspect: biological process
Evidence codes: ISO sequence orthology

Genes annotated directly (1):
- Cyp1a2 (cytochrome P450, family 1, subfamily a, polypeptide 2): involved in, ISO
